# optic nerve

Organism: Homo sapiens
Source: Harmonizome dataset TISSUES Text-mining Tissue Protein Expression Evidence Scores
Set type: tissue
Association: protein-tissue associations from automated text-mining of biomedical literature
Measurement: association by text-mining

The optic nerve is the nerve that connects the eye to the brain and carries the impulses formed by the retina to the visual cortex of the brain. (BRENDA Tissue and Enzyme Source Ontology, BTO_0000966)

Genes (517):
AQP4, MYOC, TECTA, MBP, CNTF, HEYL, ATOH7, NF1, GFAP, PAX2, POU4F1, BDNF, MAG, HESX1, MOG, OPTN, POU4F2, VAX1, WDR36, OPA1, NGF, OPA3, OCM2, PAX6, EDN1,
OCM, GALC, TMEM126A, THY1, RTN4, EDA, RICTOR, NTN1, DOCK3, GAP43, EFNA2, GSAP, CASP3, NTF4, RTN4R, GLUL, NF2, CNP, OPN4, FGF2, AIF1, NEFH, NES, CNTNAP1, NEFM,
WFS1, CCDC167, GDNF, RBPMS, TNR, KIF21A, RHO, PLP1, NTF3, JUN, LINGO1, EPHA5, SLC1A3, VAX2, TMEM98, BAX, IFNB1, GPNMB, FRMD7, SIX6, TYRP1, RLBP1, OTX2, CHAT, LOXL1,
CAST, DES, STMN4, SHH, TSPO, TAC1, OMG, OLFM1, SNCG, NBPF12, FOS, SLC38A8, TIMM8A, CDKN2B, GEM, CYP1B1, ENO2, RCVRN, HEY2, EPHA3, OPTC, GAL3ST1, MARCHF7, TUBA1A, KRT81,
FOXC1, NEO1, VSX2, CA2, NGFR, CLDND1, SRBD1, TCIRG1, AKT1, ADAMTS10, OLIG2, SIX1, TGFB2, SLC1A2, CNTFR, CLCF1, BLOC1S6, ATF3, PADI2, SCRT1, VCAN, VEGFA, NCAM1, BCL2L1, SYP,
ROCK2, AFAP1, TNC, B3GAT1, CALB2, NMNAT1, GATAD1, PSD4, TPT1, EI24, CALB1, UNC5A, KRT86, SEMA3A, TMEM9, EFNB3, SERAC1, FN1, LTBP2, AMIGO3, RBFOX3, ALB, PVALB, NR2E3, TNF,
AKR1B1, DNAJB12, EPHB3, L1CAM, GJA1, PPP1R13B, MAP1B, P2RX7, MNX1, SEMA5A, DNTT, LONP1, TH, LAMA3, C1QA, AQP9, CDC7, SLC1A7, CRYAA, RFTN1, SOD2, CDH4, SOX3, STAT3, FEM1C,
OCA2, POMC, INA, ASPA, ATP6V0A2, MAPT, IGF1, PTEN, TNFRSF19, AVP, TMCO1, OLIG1, CNTN2, MAP2, NCAN, APP, COL4A1, FGFR1, NOTCH1, IKBKG, GAS7, ACHE, NFIC, CCN2, NFIX,
MAP3K5, EPHA4, MMP9, MAP4, ANK3, DNAH8, LTBP3, RHOD, ATG4B, SLC6A1, HSPA4, COCH, EFNB2, ANK2, CD68, PRNP, TXN2, RBPMS2, TP53, SCN2A, EPHB2, SOCS3, RGMA, SCN8A, SPRR1A,
BMP8B, CDH2, KYAT3, PNMA2, CD4, DPYSL5, NME7, PALMD, RGMB, ACE, VIM, PHOX2A, ALG8, ACRBP, EGFR, TUBGCP4, NONO, SST, PITX1, PTPRS, SIRT1, MTOR, EDNRA, VAMP5, CREB1,
MMP2, PITX2, EDN2, DLG4, FGF1, CALM3, CALM2, RABGAP1, CALM1, SPRED1, BEX1, CLPTM1, NR2E1, SOX2, TYR, CRYAB, OLFM3, EIF2AK3, NARF, RING1, NFASC, MFN2, CLDN11, EFEMP2, CHN1,
EFNA5, PDGFRA, TUBA8, ARSA, HIBCH, TGFB1, APOE, PROP1, CRX, KCNJ10, ROCK1P1, ARSB, KCNC1, EGFLAM, SALL1, NKX2-2, PTPRZ1, ELP4, CDR2L, PCNA, SRD5A3, ISL1, C1QTNF6, GRK1, RTN4RL1,
SLC1A1, SLC19A2, RHOA, ZC3H13, OTX1, MAPK14, RAX, ABCA4, GPR15, CHAC1, NMNAT3, CNTN6, SEMA4F, CISD2, NME6, DPYSL2, SEMA6A, LAMA2, HDAC3, MTR, TSPAN1, SMAD5-AS1, KCNA2, CHRNA6, CDC23,
ALPG, ALPL, ALPP, HMOX1, SETD1A, GAD2, EXTL3, SPINK2, EDEM1, ROCK1, INS, CRYBB2, NT5C2, B3GLCT, GSTT4, GSTT1, RPE65, SLC50A1, PCDH19, NOS3, CRLF1, IL6, BCL2L11, PRTN3, C1QB,
GJB6, STK38, NHEJ1, SPTBN4, ACTG1, ADCYAP1, EXOC6, TGFBR3, ADAMTSL3, BEST1, TIMP1, GOLGA2, MMP1, AXL, CASP2, BMP7, ATP1B2, COL11A1, NGB, LDB2, COL15A1, BCAN, CORO1B, CNIH2, SAG,
SARM1, COX8A, EXT1, NOG, AKR1C1, CRB1, SACS, NRG1, NRP1, CNTN1, TAMALIN, HDAC9, GPR143, TIMP2, CNOT2, FGFR3, EPHA1, GNRH1, CAT, ACTB, NPS, CRYGB, PTPN11, UCK1, DGKG,
PLAT, BCL2, UCKL1, C19orf12, SEPTIN8, SIX3, HSPA8, ADNP, POMGNT1, NRCAM, UNC5B, FLOT2, EFEMP1, BMP4, NPY, TJP1, CARD10, LIFR, GLB1, SMOC1, GNPAT, RB1, NDP, COA8, ATXN7,
GRIA4, OLFML3, WFDC1, KIAA1549, POU4F3, INPP5E, ARL3, SALL2, FTL, NID1, REV3L, PTGDS, PTCH1, UCK2, NOL9, XIAP, FTH1, FBN1, RGR, CYP26C1, LARS1, DCC, KCNJ13, MPZ, TAX1BP1,
EPHB1, PIDD1, PDE5A, CAPS, GSTM1, GHRH, CHRNA4, NDUFA1, EYA3, CD44, DCLK1, C1QC, KIF14, TIMM13, DGKQ, FGFR2, PRKCB, APAF1, PLEKHG4, PTPRD, OXSM, NOS1, JPT2, PTPN12, SCN4A,
GRIA1, CKAP2, KEAP1, NCKAP1, COL18A1, TUBB2B, RTN4RL2, MAF1, EPO, JAK2, SEPTIN4, TUBA1B, LOXL2, PSIP1, CASP9, EIF4G2, HS6ST2, CEND1, AQP12A, DLX1, SNW1, EDNRB, HSPA9, GRIN2B, DPT,
PKP4, GADD45G, EIF5A, GRIK1, KNTC1, HBA2, LPIN1, PIP5K1C, ENTPD5, FZD4, LRP2, SIGMAR1, DNM2, TULP1, NBAS, PRPF3, ST8SIA2
